GO term: tRNA-guanosine(34) queuine transglycosylase activity
Species: Mus musculus
Database: Gene Ontology annotations
Description: Catalysis of the reaction: guanosine34 in tRNA + queuine = guanine + queuosine34 in tRNA.
Identifier: GO:0008479
Synonyms: eTGT; queuine tRNA-ribosyltransferase; queuine(34) transfer ribonucleate ribosyltransferase; tRNA-guanosine(34) queuine transglycosylase
Parent terms: is a pentosyltransferase activity; is a catalytic activity, acting on a tRNA
Aspect: molecular function
Evidence codes: EXP inferred from experiment; IBA biological aspect of ancestor; IDA direct assay; IEA electronic annotation; ISO sequence orthology

Genes annotated directly (2):
- Qtrt1 (queuine tRNA-ribosyltransferase catalytic subunit 1): enables, IDA PMID:19414587; EXP PMID:29862811; IDA PMID:35815944; IEA; 2 more
- Qtrt2 (queuine tRNA-ribosyltransferase accessory subunit 2): enables, IEA
